glucosyltransferase activity
Sus scrofa, Gene Ontology annotations

Catalysis of the transfer of a glucosyl group to an acceptor molecule, typically another carbohydrate or a lipid.

Identifier: GO:0046527
Parent terms: is a hexosyltransferase activity
Child terms with annotated genes: dolichyl-phosphate-glucose-glycolipid alpha-glucosyltransferase activity (3); procollagen glucosyltransferase activity (1); alpha-1,4-glucan glucosyltransferase (NDP-glucose donor) activity (3); UDP-glucosyltransferase activity (13)
Aspect: molecular function
Evidence codes: IBA biological aspect of ancestor; IEA electronic annotation; ISS sequence or structural similarity

Genes annotated directly (7):
- ALG6 (ALG6 alpha-1,3-glucosyltransferase): enables, IEA
- GBA1 (glucosylceramidase beta 1): enables, IEA; ISS
- GBA2 (glucosylceramidase beta 2): enables, IEA
- GLT8D2 (glycosyltransferase 8 domain containing 2): enables, IBA
- POGLUT1 (protein O-glucosyltransferase 1): enables, IEA
- POGLUT2 (protein O-glucosyltransferase 2): enables, IBA
- POGLUT3 (protein O-glucosyltransferase 3): enables, IBA

Further genes annotated to more specific terms (13):
ALG10, ALG5, ALG8, B3GLCT, EPM2A, GYG1, GYG2, GYS1, GYS2, PLOD3, UGCG, UGGT1, UGGT2
